Gene list: me1
Species: Homo sapiens
Database: Harmonizome dataset GeneRIF Biological Term Annotations
Description: malic enzyme 1, NADP(+)-dependent, cytosolic. This gene encodes a cytosolic, NADP-dependent enzyme that generates NADPH for fatty acid biosynthesis. The activity of this enzyme, the reversible oxidative decarboxylation of malate, links the glycolytic and citric acid cycles. The regulation of expression for this gene is complex. Increased expression can result from elevated levels of thyroid hormones or by higher proportions of carbohydrates in the diet. [provided by RefSeq, Jul 2008] (NCBI Entrez Gene Database, 4199)
Set type: biological term
Association: gene-biological term associations from literature-supported statements describing functions of genes
Measurement: association by literature curation

Genes (2):
ME1, ME2
